Organism: Caenorhabditis elegans
Source: Gene Ontology annotations
Aspect: biological process
Evidence codes: IEA electronic annotation

Genes annotated directly (1):
- F38B6.4 (Phosphoribosylglycinamide formyltransferase): involved in, IEA

Further genes annotated to more specific terms (216):
T07D3.9, figl-1, atp-3, aprt-1, Y57G11C.3, gcy-27, F38E11.6, pgk-1, gcy-14, R04F11.2, mmcm-1, dlat-2, R53.4, Y65B4A.8, gpd-1, ppcd-1, ndx-3, gcy-12, gmpr-1, R05D3.6, dlg-1, exc-12, nmat-1, C50D2.7, ndx-8,
ppat-1, aldo-1, ndx-4, suca-1, odr-1, asb-2, pyk-2, gcy-29, sucg-1, pfk-1.2, B0228.7, vha-13, rpia-1, aldo-2, acy-3, slc-25A18.1, spe-5, parg-1, pnk-1, daf-11, T28F3.5, unc-32, nnt-1, T05G5.5, F58F12.1,
hxk-3, C17C3.1, gpd-4, gcy-18, paic-1, Y87G2A.2, gcy-21, gcy-35, gcy-31, asg-1, gcy-7, gcy-1, adal-1, mig-23, gcy-11, gcy-28, hxk-1, acy-2, ahcy-1, F38B2.4, vha-12, F13E6.2, pnp-1, T01D1.4, T22D1.3,
gpi-1, acs-17, gcy-4, gspd-1, ZK697.8, gcy-13, mdh-1, tald-1, asb-1, gcy-20, Y48B6A.13, gcy-9, kynu-1, dcs-1, pyk-1, cyc-1, acy-1, Y43F8C.13, hmgr-1, R09H10.3, guk-1, gcy-3, K02F3.2, F25E2.3, nprt-1,
T05E7.1, nmat-2, hpo-18, idh-2, acly-2, ZK673.2, W03D8.8, pde-2, gpd-2, hprt-1, uda-1, gcy-19, acy-4, gda-2, adk-1, ZC262.5, parg-2, gcy-5, pgm-2, nadk-1, pdhb-1, gcy-32, ZC373.5, prps-1, pdha-1,
acs-19, cox-5B, gcy-6, fard-1, argk-1, nhr-114, pod-2, gpd-3, enol-1, atp-1, magi-1, adsl-1, hmgs-1, idh-1, ampd-1, Y71H2AM.6, gmps-1, gda-1, Y69A2AR.18, ipgm-1, tir-1, acly-1, gcy-33, ntp-1, haao-1,
gcy-25, gcy-36, K07E1.1, T22B7.7, apy-1, K05B2.4, C31H5.6, T25B9.9, mvk-1, ndk-1, pde-4, mce-1, atp-6, D2021.4, atic-1, dlat-1, pfk-1.1, gcy-22, fitm-2, vha-10, adss-1, ntfc-1, gcy-34, W04G3.5, gpdh-3,
qns-1, Y50E8A.6, hxk-2, gcy-23, gcy-15, nadk-2, atp-4, kmo-1, sahd-1, gcy-17, hint-1, F57F4.1, atp-5, C37H5.13, F54D5.7, F32D8.13, asg-2, pnk-4, F42F12.4, dhs-28, daf-22, ndx-9, gcy-37, C17C3.3, mlcd-1,
let-754, F58H1.3, B0035.3, acs-4, pfas-1, F08F8.7, C01G10.9, gcy-8, atp-2, T26E3.7, tpi-1, pps-1, adah-1, Y82E9BR.3, F17C8.9, slc-25A18.2

GO term: purine-containing compound metabolic process
The chemical reactions and pathways involving a purine-containing compound, i.e. any compound that contains purine or a formal derivative thereof.
Identifier: GO:0072521
Synonyms: purine and derivative metabolic process; purine-containing compound metabolism
Parent terms: is a metabolic process
Child terms with annotated genes: purine nucleobase metabolic process (8); purine nucleotide metabolic process (152); acyl-CoA metabolic process (38); coenzyme A metabolic process (9); purine nucleoside bisphosphate metabolic process (1); purine nucleoside metabolic process (19); purine-containing compound biosynthetic process (113); purine-containing compound catabolic process (39)
